# CREB1 (cAMP responsive element binding protein 1)

Organism: Homo sapiens
Source: ChEA3 tissue library, retina
Content: genes co-expressed with the factor in samples of this tissue

Co-expressed genes (300):
PGAP1, RFX3, NAA16, PHIP, ZBTB10, NSD3, CPSF6, NKTR, HECTD2, EPC2, TRIM33, TTC21B, PHF20L1, SENP7, DPY19L2, CCNT2, TRDMT1, PURG, ZNF84, UBR5, SNAPC3, CSRNP3, MATR3, PAN3, SF3B1,
LGR4, CREBZF, ZNF704, SREK1, ZFP62, MEIS1, DCAF16, RBM12B, N4BP2, CCDC88A, SPAST, TOP2B, GTF2I, ADGRL2, ATF7IP, UBXN7, MAPK8, TNKS, TRIM24, TIA1, EMSY, MON2, NR2C2, MAP3K7, MTF2,
C2CD5, MED13L, CXXC4, RCOR3, KMT5B, SMARCAD1, CCDC14, ZNF117, TRIM71, BHLHE22, CHD7, MAGI1, DMTF1, THSD7A, STOX2, CDH12P2, ARHGEF26, CASD1, C9orf72, SSBP2, ZSCAN23, LHX9, LRP6, TRIM13, SP3,
CEP290, RBBP4, CNTRL, PNISR, MARCKS, ZNF454, GPM6A, SFPQ, BCLAF1, ZNF354C, STAG1, FAM117B, HNRNPH1, ZNF292, SLCO5A1, U2SURP, HNRNPU, ZNF655, OGA, CCDC39, ZMYM2, TUT4, MSL2, SORCS1, RORB,
ZNF608, PBRM1, TTC14, TTLL7, FUT9, ZNF197, ADGRB3, PMS1, MED23, TFDP2, ILDR2, NWD2, SOX4, KLF12, TRMT13, KALRN, FAM76B, PDE7A, NSUN6, AKT3, P2RY1, SAMTOR, NHLRC2, DHX36, LCORL,
USP47, EFCAB7, CRACD, PDS5B, ZC3H12C, RNPC3, PCM1, CAND1, NHLRC3, PLXNC1, PPIEL, HP1BP3, GLCCI1, SECISBP2, PTPRD, FAM184A, ZEB2, C14orf39, MASP2, KLHL23, CNOT6, ZNF654, RGS17, PTPRZ1, KIDINS220,
ANKRD20A2P, OSGEPL1, MARCHF6, FUBP1, ZBTB41, ZNF662, SESTD1, SCN3A, SEPSECS, PCF11, INTS8, FZD3, C8orf44, GRIP1, RP3-403A15.5, RP11-295P9.13, TMTC2, BACH2, DENND11, BTAF1, ZNF518A, ARL5B, ZNF678, NEUROG2, MYB,
PAPOLG, ACVR2B, FRYL, DACH1, NR2C1, SMARCA5, ANKRD10, REV1, LRRTM3, KIAA1958, NIPBL, ZDHHC17, DPY19L2P1, UBN2, GTF2IRD2B, ANAPC4, MLLT10, CNOT6L, ACVR2A, VASH2, FAM184B, CHD1, ARHGAP21, POU3F2, LATS1,
PRDM13, RP4-777O23.3, PRDM10, CEP170, AGO4, ZNF214, UHRF2, RNF144A, CGGBP1, YTHDC2, ZFP37, SOX2, PLEKHA1, TTC23L, PANK3, PUM2, CLK1, CEP97, LCOR, PTPRO, RSBN1, FAM13B, CENPC, PPWD1, CEP85L,
WDFY3, MOB3B, NCAM1, RASA1, PHF14, ZKSCAN7, PCMTD1, STAG3, TRAPPC11, RP4-635E18.9, PROKR1, STON1, EIF3EP1, CLASP2, PHTF1, PAX6, SRSF10, NSD1, ZBTB37, FBXW7, ZKSCAN1, PCDHB3, SNRPGP10, ARID4B, ZNF638,
ADGRL3, CNOT2, ZFYVE16, RP11-213G2.3, SLC4A8, SRGAP3, CCT6A3P, PLEKHA8, C2orf68, HNRNPDL, PTBP2, WDR48, FZD5, NRCAM, POU2F1, ZNF248, ZEB1, CARF, RC3H2, PCDHB15, RSF1, ERV3-1, PDIK1L, DLL1, SLC25A36,
PTPRQ, EPHA5, CAMK4, WDR19, PTPRG, ATM, PCGF3, RBPJ, LZTFL1, MTERF2, SOS2, GLI3, ZNF138, NRARP, P2RY12, EML4, FOXP2, FBXO30, MAP1B, WDR27, TET1, AMER2, SKIL, BBIP1, AC092835.2
